Organism: Homo sapiens
Source: Harmonizome dataset HMDB Metabolites of Enzymes
Set type: metabolite
Association: protein-metabolite associations by manual literature curation
Measurement: association by literature curation

Genes (108):
- KSR1 (kinase suppressor of ras 1)
- DGKK (diacylglycerol kinase kappa)
- PLCH2 (phospholipase C eta 2)
- PLCG1 (phospholipase C gamma 1)
- DGKA (diacylglycerol kinase alpha)
- PGS1 (phosphatidylglycerophosphate synthase 1)
- DGAT1 (diacylglycerol O-acyltransferase 1)
- PLCB1 (phospholipase C beta 1)
- MYO9B (myosin IXB)
- TRPC3 (transient receptor potential cation channel subfamily C member 3)
- LPL (lipoprotein lipase)
- DGKE (diacylglycerol kinase epsilon)
- PNLIP (pancreatic lipase)
- ARHGEF2 (Rho/Rac guanine nucleotide exchange factor 2)
- DAGLB (diacylglycerol lipase beta)
- PRKCH (protein kinase C eta)
- LIPE (lipase E, hormone sensitive type)
- PCYT1A (phosphate cytidylyltransferase 1A, choline)
- AWAT1 (acyl-CoA wax alcohol acyltransferase 1)
- CDS2 (CDP-diacylglycerol synthase 2)
- PNLIPRP3 (pancreatic lipase related protein 3)
- RASSF1 (Ras association domain family member 1)
- PRKD2 (protein kinase D2)
- PRKCB (protein kinase C beta)
- UNC13B (unc-13 homolog B)
- DGKG (diacylglycerol kinase gamma)
- ROCK1 (Rho associated coiled-coil containing protein kinase 1)
- DGKQ (diacylglycerol kinase theta)
- CDS1 (CDP-diacylglycerol synthase 1)
- PLCD3 (phospholipase C delta 3)
- VAV2 (vav guanine nucleotide exchange factor 2)
- SGMS2 (sphingomyelin synthase 2)
- DEF8 (differentially expressed in FDCP 8 homolog)
- PRKD3 (protein kinase D3)
- PITPNM1 (phosphatidylinositol transfer protein membrane associated 1)
- DGAT2 (diacylglycerol O-acyltransferase 2)
- UNC13C (unc-13 homolog C)
- TRPC6 (transient receptor potential cation channel subfamily C member 6)
- LIPG (lipase G, endothelial type)
- LIPC (lipase C, hepatic type)
- PLCZ1 (phospholipase C zeta 1)
- DGKH (diacylglycerol kinase eta)
- STAC3 (SH3 and cysteine rich domain 3)
- ARAF (A-Raf proto-oncogene, serine/threonine kinase)
- CEL (carboxyl ester lipase)
- AWAT2 (acyl-CoA wax alcohol acyltransferase 2)
- TRPC7 (transient receptor potential cation channel subfamily C member 7)
- CHPT1 (choline phosphotransferase 1)
- PRKCQ (protein kinase C theta)
- PRKCZ (protein kinase C zeta)
- DGKI (diacylglycerol kinase iota)
- ARHGAP29 (Rho GTPase activating protein 29)
- CDC42BPB (CDC42 binding protein kinase beta)
- PNPLA2 (patatin like domain 2, triacylglycerol lipase)
- GAL3ST1 (galactose-3-O-sulfotransferase 1)
- RASGRP1 (RAS guanyl releasing protein 1)
- DGAT2L6 (diacylglycerol O-acyltransferase 2 like 6)
- AKAP13 (A-kinase anchoring protein 13)
- SLC27A1 (solute carrier family 27 member 1)
- PNPLA3 (patatin like domain 3, 1-acylglycerol-3-phosphate O-acyltransferase)
- UNC13A (unc-13 homolog A)
- PLCD1 (phospholipase C delta 1)
- PLCB4 (phospholipase C beta 4)
- DAGLA (diacylglycerol lipase alpha)
- MOGAT2 (monoacylglycerol O-acyltransferase 2)
- BRAF (B-Raf proto-oncogene, serine/threonine kinase)
- RASGRP4 (RAS guanyl releasing protein 4)
- CDC42BPA (CDC42 binding protein kinase alpha)
- ROCK2 (Rho associated coiled-coil containing protein kinase 2)
- DGKD (diacylglycerol kinase delta)
- CIT (citron rho-interacting serine/threonine kinase)
- SGMS1 (sphingomyelin synthase 1)
- PLCG2 (phospholipase C gamma 2)
- CDIPT (CDP-diacylglycerol--inositol 3-phosphatidyltransferase)
- KSR2 (kinase suppressor of ras 2)
- RASGRP2 (RAS guanyl releasing protein 2)
- MOGAT3 (monoacylglycerol O-acyltransferase 3)
- RAPGEF2 (Rap guanine nucleotide exchange factor 2)
- PLPP2 (phospholipid phosphatase 2)
- PRKCG (protein kinase C gamma)
- PLEKHM3 (pleckstrin homology domain containing M3)
- PNLIPRP1 (pancreatic lipase related protein 1)
- PLPP1 (phospholipid phosphatase 1)
- PLCB3 (phospholipase C beta 3)
- PLCB2 (phospholipase C beta 2)
- PRKCD (protein kinase C delta)
- ARHGAP45 (Rho GTPase activating protein 45)
- GMIP (GEM interacting protein)
- PRKCA (protein kinase C alpha)
- PLCH1 (phospholipase C eta 1)
- PLEKHM1 (pleckstrin homology and RUN domain containing M1)
- PLCE1 (phospholipase C epsilon 1)
- PRKCI (protein kinase C iota)
- PNPLA4 (patatin like domain 4, phospholipase and triacylglycerol lipase)
- TNS2 (tensin 2)
- CDC42BPG (CDC42 binding protein kinase gamma)
- LIPF (lipase F, gastric type)
- PLPP3 (phospholipid phosphatase 3)
- PNLIPRP2 (pancreatic lipase related protein 2 (gene/pseudogene))
- DGKB (diacylglycerol kinase beta)
- MOGAT1 (monoacylglycerol O-acyltransferase 1)
- PRKCE (protein kinase C epsilon)
- VAV3 (vav guanine nucleotide exchange factor 3)
- PRKD1 (protein kinase D1)
- ARHGEF28 (Rho guanine nucleotide exchange factor 28)
- AGK (acylglycerol kinase)
- RAF1 (Raf-1 proto-oncogene, serine/threonine kinase)
- PLCD4 (phospholipase C delta 4)

Gene set: DG(18:3n6/0:0/20:4n6)
Link: http://www.hmdb.ca/metabolites/HMDB56299
